progressive hearing impairment
Homo sapiens, Harmonizome dataset HPO Gene-Disease Associations

A progressive form of hearing impairment. (Human Phenotype Ontology, HP_0001730)

Link: http://compbio.charite.de/hpoweb/showterm?id=HP:0001730
Set type: phenotype
Association: gene-phenotype associations by mapping disease genes to disease phenotypes
Measurement: association by data aggregation

Genes (19):
ACTG1, ALMS1, DIAPH1, GSDME, LARS2, MIR96, MPZ, MYH14, MYH9, MYO3A, NLRP3, OPA1, PEX11B, POU3F4, SERPINB6, SYNE4, TIMM8A, TWNK, WFS1
